Organism: Homo sapiens
Source: Harmonizome dataset DisGeNET Gene-Disease Associations
Set type: disease
Association: gene-disease associations curated from genetic association studies
Measurement: genetic association by data aggregation from genome-wide association and other genetic association studies

Genes (168):
ACKR3, AGR2, AGTR1, AHR, AHSA1, AIMP2, AIP, AKT1, APC, ARG2, ARID1A, ASCL1, ASH1L, ATR, BMPR1A, BRD2, C10orf105, CASP8, CASR, CCNB1, CCND1, CD274, CD44, CDC25C, CDH23,
CDK8, CDKN1B, CDKN2C, CHGA, CHL1, CIB1, COL6A6, CRK, CSF2, CTNNB1, CXCL12, DAXX, DCTN6, DDR1, DICER1, DLL4, DNMT1, DNMT3A, DRD2, EGF, EGFL7, EPCAM, EPHB2, ESR1, ESR2,
ESRP2, EZH2, FAN1, FGF2, FGF4, FGFR2, FGFR4, FOLR1, FSHR, GDE1, GH1, GLI2, GNA12, GNAS, GPR101, GRAP2, GRB2, GRN, HIF1A, HLA-B, HMGA2, IDH1, IDH2, IFI27, IGF1,
IGF1R, IL17A, KCNAB2, KLRC4-KLRK1, KLRK1, KRAS, LAMC2, LDHA, LGR5, MAMLD1, MAP6, MAPK1, MAPK14, MAPK8, MEN1, MGMT, MIB1, MKI67, MLH1, MLH3, MMP14, MMP2, MMP9, MMRN1, MR1,
MRC1, MSH2, MSH6, MYC, NDRG2, NEUROD1, NEUROG1, NEUROG2, NEUROG3, NKX2-1, NME1, NOTCH2, NPY, NR0B1, NRP1, P4HA3, PCDH15, PIK3CA, PLXNA2, PMS1, PMS2, POLDIP2, POMC, POU1F1, PPARA,
PRKAR1A, PRL, PRLH, PRLHR, PSMD9, RASGRF1, RHBDD3, RNF19A, RNF31, RPS20, SCGN, SCP2, SDHB, SDHD, SEMA3A, SEMA4A, SIRT1, SLC20A1, SLC2A1, SMAD7, SMS, SMUG1, SNED1, SOX2, SOX7,
SST, SSTR1, SSTR2, SSTR5, STAT3, TERT, TGFB1, TGFBR2, TICAM2, TIMP1, TMED7, TMED7-TICAM2, TNF, TP53, USP8, VEGFA, WIF1, ZNRD2

Set: Pituitary Adenoma
Link: https://www.disgenet.org/browser/0/1/0/C0032000
